decreased single-positive T cell number
Mus musculus, Mouse Genome Informatics, Mammalian Phenotype annotations of single-gene genotypes

reduced number of T cells bearing either CD4 or CD8 markers on their surface

Identifier: MP:0008083
Synonyms: decreased single positive T cell number; reduced single positive T cell number
Parent terms: is a decreased T cell number; is a abnormal single-positive T cell number

Genes whose perturbation gives this phenotype (56):
- Abl1 (Abl proto-oncogene 1, non-receptor tyrosine kinase): Abl1<m1>/Abl1<m1> PMID:2065353
- Aff1 (AF4/FMR2 family, member 1): Aff1<tm1Cim>/Aff1<tm1Cim> PMID:10887138
- Atm (ataxia telangiectasia mutated): Atm<tm1Awb>/Atm<tm1Awb> PMID:26310626; Atm<m1Btlr>/Atm<m1Btlr>; Atm<m2Btlr>/Atm<m2Btlr>
- Cbl (Cbl proto-oncogene): Cbl<tm1Ddlb>/Cbl<tm2Wlan> PMID:16211006
- Ccl21a (C-C motif chemokine ligand 21 (serine)): plt/plt PMID:8405042; plt/plt PMID:16272282
- Cd247 (CD247 antigen): Cd247<tm1Tks>/Cd247<tm1Tks> PMID:8223445; Cd247<tm1Mal>/Cd247<tm1Mal> PMID:8223444
- Crlf2 (cytokine receptor-like factor 2): Crlf2<tm1Wjl>/Crlf2<tm1Wjl> PMID:15263024
- Dclre1c (DNA cross-link repair 1C): Dclre1c<m1Btlr>/Dclre1c<m1Btlr>; Dclre1c<M2Btlr>/Dclre1c<M2Btlr>; Dclre1c<m3Btlr>/Dclre1c<m3Btlr>
- Dicer1 (dicer 1, ribonuclease type III): Dicer1<m1Btlr>/Dicer1<m1Btlr>
- Dock2 (dedicator of cyto-kinesis 2): Dock2<m5Btlr>/Dock2<m5Btlr>; Dock2<m5Btlr>/Dock2<+>
- Dsg3 (desmoglein 3): Dsg3<sqk>/Dsg3<sqk> PMID:25542773
- Elk4 (ETS transcription factor ELK4): Elk4<tm1Rtr>/Elk4<tm1Rtr> PMID:14770179
- Foxn1 (forkhead box N1): Foxn1<tm1.1Cbln>/Foxn1<tm1.1Cbln> PMID:22072979
- H2-Ab1 (histocompatibility 2, class II antigen A, beta 1): H2-Ab1<b-tm1Gru>/H2-Ab1<b-tm1Gru> PMID:9491996
- Hax1 (HCLS1 associated X-1): Hax1<tm1Jni>/Hax1<tm1Jni> PMID:18288109
- Hivep2 (human immunodeficiency virus type I enhancer binding protein 2): Hivep2<tm1Sis>/Hivep2<tm1Sis> PMID:11668343; Hivep2<tm1Sis>/Hivep2<+> PMID:11668343
- Htra2 (HtrA serine peptidase 2): Htra2<mnd2>/Htra2<mnd2> PMID:18288109
- Ikzf1 (IKAROS family zinc finger 1): Ikzf1<m2Btlr>/Ikzf1<m2Btlr>
- Il15ra (interleukin 15 receptor, alpha chain): Il15ra<tm1.1Nsl>/Il15ra<tm1.1Nsl> PMID:11777964
- Il2rg (interleukin 2 receptor, gamma chain): Il2rg<tm1Wjl>/Y PMID:7697543
- Il7 (interleukin 7): Il7<m1Jyen>/Il7<m1Jyen> PMID:17151827
- Itgb2 (integrin beta 2): Itgb2<m3Btlr>/Itgb2<m3Btlr>
- Jak3 (Janus kinase 3): Jak3<m1Btlr>/Jak3<m1Btlr>; Jak3<m3Btlr>/Jak3<m3Btlr>
- Lck (lck proto-oncogene, Src family tyrosine kinase): Lck<m3Btlr>/Lck<m3Btlr>
- Lcp2 (lymphocyte cytosolic protein 2): Lcp2<tm5(Lat/Lcp2)Gak>/Lcp2<tm5(Lat/Lcp2)Gak> PMID:19380761
- Ltbr (lymphotoxin B receptor): Ltbr<m4Btlr>/Ltbr<m4Btlr>
- Mcl1 (myeloid cell leukemia sequence 1): Mcl1<tm1Yen>/Mcl1<tm1Yen> PMID:19234191
- Mdm4 (MDM4 regulator of p53): Mdm4<m1Btlr>/Mdm4<m1Btlr>
- Myb (Myb proto-oncogene, transcription factor): Myb<M303V>/Myb<M303V> PMID:15691758
- Nfkb1 (nuclear factor of kappa light polypeptide gene enhancer in B cells 1, p105): Nfkb1<tm1Brv>/Nfkb1<tm1Brv> PMID:9529315
- Nlrp1a (NLR family, pyrin domain containing 1A): Nlrp1a<m1Btlr>/Nlrp1a<m1Btlr>
- Pknox1 (Pbx/knotted 1 homeobox): Pknox1<Gt(OST71835)Lex>/Pknox1<Gt(OST71835)Lex> PMID:16314502
- Pnp (purine-nucleoside phosphorylase): Pnp<tm1Cmr>/Pnp<tm1Cmr> PMID:10859343
- Pole4 (polymerase (DNA-directed), epsilon 4 (p12 subunit)): Pole4<tm1(KOMP)Vlcg>/Pole4<tm1(KOMP)Vlcg> PMID:29754823
- Ppp3cb (protein phosphatase 3, catalytic subunit, beta isoform): Ppp3cb<tm1Jmk>/Ppp3cb<tm1Jmk> PMID:12091710
- Prkdc (protein kinase, DNA activated, catalytic polypeptide): Prkdc<tm1Get>/Prkdc<tm1Get> PMID:9768755; Prkdc<m12Btlr>/Prkdc<m12Btlr>
- Ptcra (pre T cell antigen receptor alpha): Ptcra<tm1Bjf>/Ptcra<+>
- Ptpn2 (protein tyrosine phosphatase, non-receptor type 2): Ptpn2<tm1Mtr>/Ptpn2<tm1Mtr> PMID:22590589; Ptpn2<tm2.1Ttig>/Ptpn2<tm2.1Ttig> PMID:22590589
- Ptprc (protein tyrosine phosphatase receptor type C): Ptprc<m2Btlr>/Ptprc<m2Btlr>
- Rasgrp1 (RAS guanyl releasing protein 1): Rasgrp1<tm1.1Wz>/Rasgrp1<tm1.1Wz> PMID:22719950; Rasgrp1<m2Btlr>/Rasgrp1<m2Btlr>; Rasgrp1<m3Btlr>/Rasgrp1<m3Btlr>
- Rfx5 (regulatory factor X, 5 (influences HLA class II expression)): Rfx5<tm1.1Ifo>/Rfx5<tm1.1Ifo> PMID:9491996
- Rhoh (ras homolog family member H): Rhoh<tm1Brak>/Rhoh<tm1Brak> PMID:17119112
- Runx1 (runt related transcription factor 1): Runx1<tm1Yg>/Runx1<tm1Yg> PMID:17626615
- Sell (selectin, lymphocyte): Sell<m1Btlr>/Sell<m1Btlr>; Sell<m2Btlr>/Sell<m2Btlr>
- Spns2 (SPNS lysolipid transporter 2, sphingosine-1-phosphate): Spns2<tm1Tni>/Spns2<tm1Tni> PMID:22723910
- Stat1 (signal transducer and activator of transcription 1): Stat1<m4Btlr>/Stat1<m4Btlr>
- Stat2 (signal transducer and activator of transcription 2): Stat2<m1Btlr>/Stat2<m1Btlr>
- Sting1 (stimulator of interferon response cGAMP interactor 1): Sting1<em1Jmin>/Sting1<+> PMID:28951494
- Stk4 (serine/threonine kinase 4): Stk4<m1Btlr>/Stk4<m1Btlr>; Stk4<m2Btlr>/Stk4<m2Btlr>; Stk4<m3Btlr>/Stk4<m3Btlr>
- Tcf7 (transcription factor 7, T cell specific): Tcf7<tm2Cle>/Tcf7<tm2Cle> PMID:7870176; Tcf7<tm1Cle>/Tcf7<tm1Cle> PMID:7870176
- Tcra-J (T cell receptor alpha, joining region): Tcra-J<tm1Slek>/Tcra-J<tm1Slek> PMID:16186502
- Themis (thymocyte selection associated): Themis<tm1Lov>/Themis<tm1Lov> PMID:19597498; Themis<5AT161>/Themis<5AT161> PMID:19597497; Themis<tm1.1Hko>/Themis<tm1.1Hko> PMID:19620281
- Tnfrsf9 (tumor necrosis factor receptor superfamily, member 9): Tnfrsf9<m1Btlr>/Tnfrsf9<m1Btlr>
- Vav1 (vav guanine nucleotide exchange factor 1): Vav1<tm1Tyb>/Vav1<tm1Tyb> PMID:9354466; Vav1<m1Btlr>/Vav1<m1Btlr>
- Xrcc6 (X-ray repair cross complementing 6): Xrcc6<tm1Fwa>/Xrcc6<tm1Fwa> PMID:9390689
- Zfp335 (zinc finger protein 335): Zfp335<blt>/Zfp335<blt> PMID:25343476
